# Abnormal Temporal Bone Morphology MP:0005272

Organism: Mus musculus
Source: Enrichr library MGI Mammalian Phenotype Level 4 2024
Set type: genes associated with a phenotype
Resource: http://www.informatics.jax.org/

Genes (17):
Adcy9 Dlx2 Ednra Eya1 Fgf9 Fgfr3 Foxi1 Foxi3 Hoxa2 Tbx1 Phex Pou3f4 Satb2 Scube3 Spry2 Tbx15 Tcof1
